Relations of Homo sapiens HBP1 in curated interaction databases, through Pathway Commons

HBP1 interacts with ALDOA (BioGRID) [PMID 29911972]; ANKRD2 (IntAct/BioGRID) [PMID 20211142]; ARID4A (BioGRID) [PMID 29911972]; ARID4B (BioGRID) [PMID 29911972]; ARMC8 (BioGRID) [PMID 29911972, 33961781]; AURKB (BioGRID) [PMID 29911972]; BAZ1B (BioGRID) [PMID 29911972]; BRIX1 (BioGRID) [PMID 29911972]; BRMS1 (BioGRID) [PMID 29911972]; BRMS1L (BioGRID) [PMID 29911972]; BRPF1 (BioGRID) [PMID 29911972]; C7orf50 (BioGRID) [PMID 29911972]; CASP8 (IntAct/BioGRID) [PMID 25640309]; CCL24 (IntAct) [PMID 33179750]; CD2AP (IntAct/BioGRID) [PMID 18654987]; CHD1 (BioGRID) [PMID 29911972]; CREBBP (BioGRID) [PMID 21967847]; CUL4A (BioGRID) [PMID 29911972]; CUL4B (BioGRID) [PMID 29911972]; DCAF15 (BioGRID) [PMID 31452512]; DDX27 (BioGRID) [PMID 29911972]; DDX54 (BioGRID) [PMID 29911972]; DHX30 (BioGRID) [PMID 29911972]; DHX57 (BioGRID) [PMID 29911972]; DKC1 (BioGRID) [PMID 29911972].
HBP1 interacts with DUSP23 (BioGRID) [PMID 28675297]; EBNA1BP2 (BioGRID) [PMID 29911972]; EP300 (BioGRID) [PMID 21967847]; ESR1 (IntAct/BioGRID) [PMID 25640309]; EWSR1 (IntAct/BioGRID/HPRD) [PMID 16713569]; EYA3 (BioGRID) [PMID 28675297]; FBXW11 (BioGRID) [PMID 25332235]; FBXW7 (BioGRID) [PMID 16169070]; FTSJ3 (BioGRID) [PMID 29911972]; GID4 (BioGRID) [PMID 29911972]; GID8 (BioGRID) [PMID 29911972, 33961781]; GLYR1 (BioGRID) [PMID 29911972]; GNL2 (BioGRID) [PMID 29911972]; GTPBP4 (BioGRID) [PMID 29911972]; HDAC1 (BioGRID/HPRD) [PMID 15235594, 29911972]; HERC5 (BioGRID) [PMID 29911972]; HNF4A (BIND) [PMID 14988562]; HP1BP3 (BioGRID) [PMID 29911972]; INCENP (BioGRID) [PMID 29911972]; ING2 (BioGRID) [PMID 29911972]; KIFBP (IntAct/BioGRID/HPRD) [PMID 16713569]; LARP1 (BioGRID) [PMID 29911972]; LARP4 (BioGRID) [PMID 29911972]; LARP4B (BioGRID) [PMID 29911972]; MACROH2A1 (BioGRID) [PMID 29911972].
HBP1 interacts with MAEA (BioGRID) [PMID 29911972]; MAP1B (BioGRID) [PMID 29911972]; MKI67 (BioGRID) [PMID 29911972]; MKLN1 (BioGRID) [PMID 29911972]; MRTO4 (BioGRID) [PMID 29911972]; MTMR2 (BioGRID) [PMID 28675297]; MYBBP1A (BioGRID) [PMID 29911972]; MYC (BioGRID) [PMID 20008325]; NKRF (BioGRID) [PMID 29911972]; NOB1 (BioGRID) [PMID 29911972]; NOL6 (BioGRID) [PMID 29911972]; NOL9 (BioGRID) [PMID 29911972]; NOP58 (BioGRID) [PMID 29911972]; ONECUT1 (BIND) [PMID 14988562]; PABPC4 (BioGRID) [PMID 29911972]; PAK1IP1 (BioGRID) [PMID 29911972]; PHIP (BioGRID) [PMID 29911972]; PNO1 (BioGRID) [PMID 29911972]; PPAN (BioGRID) [PMID 29911972]; PRKAR2B (IntAct/BioGRID) [PMID 26496610]; PUM3 (BioGRID) [PMID 29911972]; PWP1 (BioGRID) [PMID 29911972]; QPCT (BioGRID) [PMID 29911972]; RAN (BioGRID) [PMID 29911972]; RANBP10 (BioGRID) [PMID 29911972].
HBP1 interacts with RANBP9 (BioGRID) [PMID 29911972]; RB1 (IntAct/BioGRID/HPRD) [PMID 9178770, 23859194]; RB1CC1 (IntAct/BioGRID) [PMID 25640309]; RBBP7 (BioGRID) [PMID 29911972]; RBL2 (BioGRID/HPRD) [PMID 9178770]; RBM34 (BioGRID) [PMID 29911972]; RIOK2 (BioGRID) [PMID 29911972]; RIOX1 (BioGRID) [PMID 29911972]; RMND5A (BioGRID) [PMID 26186194, 29911972, 33961781]; RPL18 (BioGRID) [PMID 29911972]; RPL28 (BioGRID) [PMID 29911972]; RPL32 (BioGRID) [PMID 29911972]; RPL35A (BioGRID) [PMID 29911972]; RPL38 (BioGRID) [PMID 29911972]; RPL4 (BioGRID) [PMID 29911972]; RPL5 (BioGRID) [PMID 29911972]; RPS6 (BioGRID) [PMID 29911972]; RRP12 (BioGRID) [PMID 29911972]; RRP7A (BioGRID) [PMID 29911972]; RSL1D1 (BioGRID) [PMID 29911972]; SAP130 (BioGRID) [PMID 29911972]; SAP30 (BioGRID/HPRD) [PMID 15235594, 29911972]; SAP30L (BioGRID) [PMID 29911972]; SDAD1 (BioGRID) [PMID 29911972]; SENP3 (BioGRID) [PMID 29911972].
HBP1 interacts with SERBP1 (BioGRID) [PMID 29911972]; SIN3A (BioGRID/HPRD) [PMID 15235594, 29911972]; SINHCAF (BioGRID) [PMID 29911972]; SKIC2 (BioGRID) [PMID 29911972]; SMAD1 (BIND/IntAct/BioGRID/HPRD) [PMID 15231748]; SMN1 (BioGRID) [PMID 29911972]; SMN2 (BioGRID) [PMID 29911972]; SON (BioGRID) [PMID 29911972]; SRSF12 (BioGRID) [PMID 29911972]; SRSF4 (BioGRID) [PMID 29911972]; SUDS3 (BioGRID) [PMID 29911972]; SUPT5H (BioGRID) [PMID 29911972]; SYNCRIP (BioGRID) [PMID 29911972]; TCF4 (HPRD) [PMID 11500377]; TCF7L2 (BioGRID) [PMID 11500377]; TEX10 (BioGRID) [PMID 29911972]; TMEM37 (BioGRID) [PMID 21988832]; TOP2A (BioGRID) [PMID 29911972]; TOP2B (BioGRID) [PMID 29911972]; TRIM26 (BioGRID) [PMID 29911972]; TUBG1 (BioGRID) [PMID 29911972]; UBE2H (BioGRID) [PMID 29911972]; UPF1 (BioGRID) [PMID 29911972]; WDR26 (BioGRID) [PMID 29911972, 34647674]; ZCCHC3 (BioGRID) [PMID 29911972].
HBP1 interacts with ZNF212 (IntAct/BioGRID) [PMID 18255255]; ZNF800 (BioGRID) [PMID 29911972].